Organism: Homo sapiens
Source: Gene Ontology annotations
Aspect: biological process
Evidence codes: IEA electronic annotation; IMP mutant phenotype; ISS sequence or structural similarity; TAS traceable author statement

Genes annotated directly (4):
- GPAM (glycerol-3-phosphate acyltransferase, mitochondrial): involved in, IMP PMID:19075029
- CDS2 (CDP-diacylglycerol synthase 2): involved in, TAS
- PTPMT1 (protein tyrosine phosphatase mitochondrial 1): involved in, IEA
- PGS1 (phosphatidylglycerophosphate synthase 1): involved in, ISS; IEA

Further genes annotated to more specific terms (2):
CRLS1, TAMM41

GO term: phosphatidylglycerol biosynthetic process
The chemical reactions and pathways resulting in the formation of phosphatidylglycerols, any of a class of phospholipids in which the phosphatidyl group is esterified to the hydroxyl group of glycerol.
Identifier: GO:0006655
Synonyms: phosphatidylglycerol anabolism; phosphatidylglycerol biosynthesis; phosphatidylglycerol formation; phosphatidylglycerol synthesis
Parent terms: is a phosphatidylglycerol metabolic process; is a glycerophospholipid biosynthetic process
Child terms with annotated genes: cardiolipin biosynthetic process (4)
